# PPIAL4G

Organism: Homo sapiens
Source: miEAA, miRTarBase mature

microRNAs (5):
hsa-miR-324-5p, hsa-miR-18a-3p, hsa-miR-320a-3p, hsa-miR-191-5p, hsa-miR-423-5p
